Disease: Kleefstra syndrome due to a point mutation
Species: Homo sapiens
Database: GenCC gene-disease validity submissions
Identifier: MONDO:0016865

Genes (2):
- EHMT1 (euchromatic histone lysine methyltransferase 1): supportive (autosomal dominant, Orphanet) PMID:20945554
- KMT2C (lysine methyltransferase 2C): supportive (autosomal dominant, Orphanet) PMID:29069077
